# utilization of nitrogen source: decreased (dipeptide)

Organism: Candida albicans SC5314
Source: Candida Genome Database phenotype annotations

Genes whose perturbation gives this phenotype (1):
- SKY2: null, homozygous diploid, classical genetics PMID:35601106

Parent terms: is a utilization of nitrogen source: decreased
